Organism: Homo sapiens
Source: ChEA3 tissue library, breast
Content: genes co-expressed with the factor in samples of this tissue

Co-expressed genes (300):
GJD3, OGFOD2, RP11-218C23.1, ITGB7, RP11-468E2.6, COX11P1, CRIPTOP7, CDK2AP2P2, THAP7, RP11-34H11.3, RP11-368M16.5, RP5-1025A1.2, RP11-31H15.2, ASCL5, CSTP1, OR9G9, RP11-357G3.1, DUX4L12, POU5F1P2, PAWRP1, GEMIN2P1, TRMT112P7, EEF1DP8, TBC1D3P6, SPATA3,
LRRC14, IPPKP1, RP11-64C12.9, DNAJC19P2, RFKP1, OR6C3, PIK3R5, RP11-260A9.1, SMARCD1, ABT1P1, VGLL2, RP11-359P18.8, SLC47A1P1, RP11-453D16.1, RP11-85L21.5, AC092568.1, AHCYP4, OR2W5, GS1-388B5.5, AP000350.7, H2ACP1, ZFYVE9P2, SRIP1, IGLV3-30, OR1L8,
CCKAR, OR13C6P, PCDHA12, RP11-259G18.1, HAND1, RPS12P27, HCRTR1, UBA52P5, IGHVII-30-1, NPFF, PCDHA2, RP11-73M18.11, CEACAMP3, OR7G1, RP11-261B23.1, SNX18P27, RP11-5P18.11, AP000457.2, RP11-59K5.1, RP11-332G1.1, RP11-314A15.2, OR1M4P, KRTAP23-1, EEF1GP7, CTD-2509G16.1,
MARK2P14, OR10G3, IGHVII-31-1, CTD-2192J16.20, UBQLN4P1, RP11-467D10.2, MTND1P26, TNP1, AZIN2, PEX16, SAPCD2P2, TMEM247, H2AZP1, PRLHR, MTCO2P24, RP11-793H13.10, SALL4P5, CHCHD2P8, FMO8P, GGN, RP11-812E19.5, Z84721.4, FRMD1, TREHP1, SPMIP10,
RP4-657M3.2, OR5M12P, TRBVB, MYNN, RP1-31B8.1, RPL7AP65, OR2S1P, RP11-123G9.1, GS1-388B5.4, RP11-379K17.2, IGLCOR22-2, SPATA31D2P, DND1P1, RP11-326L9.2, RP11-876N24.1, REG3A, RP5-879K22.1, RSPO3, RP11-438F14.10, AC018641.7, RPS2P28, CH17-248H7.3, CDRT15P1, SLC35E1P1, SPHKAP,
OR2G2, AC006499.3, OR2G6, IFNWP2, HTR6, WI2-2334D6.1, HIRAP1, ENTR1P2, MAF, LL0XNC01-116E7.1, IFT70A, PDX1, BUB1B-PAK6, TUBA3GP, RP11-340I6.4, RP11-467H10.1, MYBBP1A, MTCO1P51, MYH7, RP11-123N4.4, RP11-670N15.2, KLK1, KLHL18, NIPA2P5, RP11-74M13.6,
RP5-1119A7.11, BTG1P1, RP3-407E4.4, ANKRD54P1, RP11-677O4.4, CROCCP1, RP5-1121H13.1, SLC22A2, RPL7P43, CHRNA6, OR2W4P, ATP6V1G1P3, CAPNS1P1, GLULP6, CCR9, ZDHHC19, OR8J3, RP11-613F7.1, ANHX, RHBDL3, AC004069.1, CIMAP2, SLC6A21P, ITLN2, PRDM12,
PCDHA8, DUX4, DRC2, DAZAP2P1, TOB2, AC104389.32, TNIP2, CAP1P2, CTBP2P6, POM121L14P, BCRP4, IFT70B, SAPCD2P4, CTF1, GUCY2F, HMGN2P35, AC005014.5, SLC35G4, LMAN2, YJU2, RP11-3M1.3, OTOP1, RP11-368M16.9, VDAC2P3, TCEA1P3,
RP11-93I21.2, RBM17P2, RP1-137F1.3, THPO, ELFN1, RP11-22N12.2, RP11-536C10.12, C5orf52, RP11-764I5.1, NIFKP9, CCL3P1, NUP210P2, PABPN1L, NMRK2, SGCZ, RPL35AP19, OR4G1P, MAST4, H2BC14, TMT1AP1, AL365181.1, ZFP3, IQCF5, MTND4P1, THRAP3P1,
NPM1P2, MUL1, AMMECR1L, RP5-837I24.1, LL0XNC01-221F2.2, RP1-28C20.1, RAB19, FAM182B, KLHL22, RP1-172N19.4, RP11-958J22.2, ANKRD30BP3, CLEC4M, RP11-85D18.1, GPR79P, JMJD7, MTCO2P33, CHCHD2P4, MRPL51P2, CENPUP1, GRIN3A, AP001258.5, LUC7L, RP11-96J15.1, STX1B,
NAGPA, GPS2P2, PRLH, RP11-471N19.1, FAM90A20, RP11-385N17.3, GMPR2, GORAB, LCE1E, PCDHA9, RS1, RP11-12A20.7, AC134915.1, ZNF513, EIF4B, ZXDC, SMAD7, GRID2, TMCO5B, RP11-613H2.1, NAP1L2, IGLVI-68, RP3-323B6.1, RP11-224O19.4, CTD-2269E23.3,
OR5C1, KATNBL1P1, TRIM15, LPAR2, SLC45A1, PMPCAP1, OTUD7B, AC027612.4, IGLV3-32, SNRPCP11, THEMIS3P, FDPSP5, LL0YNC03-29C1.1, RP11-30M20.1, RPL5P33, RP11-146E23.2, FAM185A, PTH, TMEM229B, KCNIP3, ABCF2P1, DUSP2, IGHV3-30-2, ALX3, RP11-100G15.7

Transcription factor: ZNF740 (zinc finger protein 740)
